Organism: Bos taurus
Source: Gene Ontology annotations
Aspect: biological process
Evidence codes: IBA biological aspect of ancestor; IEA electronic annotation; ISS sequence or structural similarity

Genes annotated directly (2):
- SIX3 (SIX homeobox 3): involved in, IEA
- ZPR1 (ZPR1 zinc finger): involved in, ISS

Genes annotated directly: involved in, IBA (4):
- XKR8 (XK related 8)
- XKR7 (XK related 7)
- XKR6 (XK related 6)
- XKR4 (XK related 4)

Further genes annotated to more specific terms (2):
PPP2R1B, SCRIB

GO term: apoptotic process involved in development
Any apoptotic process that is involved in anatomical structure development.
Identifier: GO:1902742
Synonyms: apoptotic cell death involved in anatomical structure development; apoptotic cell death involved in development of an anatomical structure; apoptotic process involved in anatomical structure development; apoptotic process involved in development of an anatomical structure; apoptotic programmed cell death involved in anatomical structure development; apoptotic programmed cell death involved in development of an anatomical structure
Parent terms: is a apoptotic process; part of anatomical structure development
Child terms with annotated genes: apoptotic process involved in morphogenesis (2)
